Organism: Homo sapiens
Source: Harmonizome dataset CCLE Cell Line Gene Mutation Profiles
Set type: cell line
Association: gene-cell line associations by mutation of gene in cell line
Measurement: gene mutation by hybrid capture sequencing

Genes (108):
PDGFRB, ADGRG4, NR1H3, ASPH, PAX7, INHBA, EXT1, CNTN6, ILK, ETV1, LRP1B, MAP3K14, DGKB, ALPK1, MMP20, CSF1R, PGR, SULF2, TNK2, GH1, HNF1A, MLLT3, NOTCH4, TP53, FGFR2,
SETDB1, DST, IL1B, TCEA1, TLR7, VPS13B, CEP43, NCAM1, ZNF521, CHD1, FLI1, TRPS1, TTN, MAML2, STAT5A, GRIA3, KLK7, LMTK1, CACNB2, ZNF423, TGFB2, LATS2, FOXP1, RBPJ, CHRNA5,
FN1, RUNX2, KRAS, FANCE, ITPR2, MAML3, FGFR3, GTSE1, TXK, STK32C, MYLK, RECQL4, PLCB2, TSC1, NPR1, PAX3, HSP90B1, TAB2, NEK5, NCOA2, AURKC, VEGFC, CLTCL1, BMP4, PDK4,
NR1H2, EGF, NFKBIA, PLCG2, NFIA, PRKDC, ETV6, ROBO1, RPS6, MECOM, GUCY2C, NOTCH1, NIPBL, TRPM6, AKAP12, PDGFRA, CREB3L2, SORL1, PGGT1B, STK25, PRKG1, EPHA6, PIK3C2G, JUND, PPP1R3A,
STK4, MSH3, THBS3, MCL1, NCOA1, SEPTIN9, TRRAP, TP63

Set: RKN
cell line derived from soft_tissue (Cancer Cell Line Encyclopedia)
